GO term: Golgi vesicle budding
Species: Saccharomyces cerevisiae S288C
Database: Gene Ontology annotations
Description: The evagination of the Golgi membrane, resulting in formation of a vesicle.
Identifier: GO:0048194
Synonyms: Golgi-derived vesicle budding
Parent terms: is a vesicle budding from membrane; part of Golgi vesicle transport
Child terms with annotated genes: Golgi transport vesicle coating (2)
Aspect: biological process
Evidence codes: IBA biological aspect of ancestor; IDA direct assay; IGI genetic interaction

Genes annotated directly (3):
- VPS74 (Vps74p): involved in, IBA
- SEC14 (phosphatidylinositol/phosphatidylcholine transfer protein SEC14): involved in, IDA PMID:9553090; IDA PMID:9736710
- YPT1 (Rab family GTPase YPT1): involved in, IGI with SLY1 PMID:18388317

Further genes annotated to more specific terms (2):
- GCS1 (GTPase-activating protein GCS1)
- GLO3 (ADP-ribosylation factor GTPase-activating protein)
